meiotic spindle midzone
Gallus gallus, Gene Ontology annotations

The area in the center of the meiotic spindle where the spindle microtubules from opposite poles overlap.

Identifier: GO:1990385
Parent terms: is a spindle midzone; part of meiotic spindle
Aspect: cellular component
Evidence codes: IBA biological aspect of ancestor

Genes annotated directly (2):
- INCENPL (inner centromere protein antigens 135/155kDa-like): is active in, IBA
- INCENP (inner centromere protein): is active in, IBA
